Organism: Drosophila melanogaster
Source: Alliance of Genome Resources disease annotations
Evidence codes: IEA electronic annotation

Associated genes (1):
- Klp31E (Kinesin-like protein at 31E): implicated via orthology, IEA based on KIF21A (Hsa)

Disease: congenital fibrosis of the extraocular muscles 1
A congenital fibrosis of the extraocular muscles that is characterized by bilateral blepharoptosis and ophthalmoplegia with the eyes fixed in an infraducted position about 20 to 30 degrees below the horizontal midline and that has material basis in heterozygous mutation in the KIF21A gene on chromosome 12q12.
Identifier: DOID:0081015
Synonyms: CFEOM1; congenital fibrosis of extraocular muscles 1; CONGENITAL FIBROSIS OF EXTRAOCULAR MUSCLES TYPE 1; FEOM1; KIF21A-RELATED CONDITION; KIF21A-RELATED DISORDERS
Parent terms: is a autosomal dominant disease; is a congenital fibrosis of the extraocular muscles; is a Hereditary Eye Diseases
